# Renal tubular dysgenesis

Organism: Homo sapiens
Source: Enrichr library Rare Diseases AutoRIF ARCHS4 Predictions
Set type: genes associated with a disease
Resource: https://amp.pharm.mssm.edu/geneshot/

Genes (200):
ABCG5, SERPINC1, KHK, UGT1A1, AGXT2, SLC2A2, C5, CFI, MAOB, SERPINA11, APOC4-APOC2, APOC2, CYP4F2, PON1, C4A, C6, RP5-966M1.6, CYP2C8, ALB, ECHDC2, CFHR4, PLG, ADH6, CYP2E1, CYP4F12,
ACSM2A, HAO2, TMPRSS6, CP, GYS2, APCS, F5, HGD, FGA, AKR1C4, PCK1, TF, GCKR, HPR, GLYCTK, ADH1C, FMO3, TDO2, INHBC, SELENOP, RBP4, KCNJ1, C8B, ABCC6, CREB3L3,
SLC22A1, NAT8, GLYATL1, PROC, SLC28A1, UROC1, AADAC, ABCG8, A1BG, FTCD, NR1H4, CFHR5, CDH16, FGL1, SERPIND1, ASGR2, ARSL, APOA5, TM4SF5, F9, C3, SLC17A1, C4BPB, EHHADH, SLC13A5,
C8A, NR1I2, SERPINA5, BHMT2, SAA4, ORM2, CFHR2, PBLD, ANGPTL3, AGXT, MASP2, ABCB4, MLXIPL, C4BPA, APOF, SLC34A1, BHMT, ITIH1, AOX1, TAT, CFB, ALDH4A1, MBL2, UGT2B10, F7,
ACOX2, HPN, MTTP, HNF4A, HRG, DMGDH, SLC12A1, RP4-608O15.3, MTND4P20, CPN1, CPN2, ACSM2B, SLC25A47, RGN, UGT1A9, HGFAC, SERPINF2, SLC22A7, SEMA4G, CFHR1, AMBP, GATM, SLC17A4, UGT2B4, GLYAT,
SERPINA4, CPB2, HPD, CFHR3, CYP2J2, SERPINA7, C4B, PLGLB2, PIPOX, C3P1, DPYS, F12, KNG1, FGG, CYP3A5, APOH, CYP2C9, ABCB11, AQP2, ACSM5, SERPINA1, AFM, RDH16, HPX, CYP2C18,
ADH4, HAO1, UGT1A4, FGB, ENTPD5, ITIH4, MST1P2, OTC, A1CF, CYP2D6, GJB1, G6PC1, NAT2, CYP4A22, SLC27A5, HYAL1, APOC3, MST1, RNF128, C9, SERPINA10, APOM, ORM1, PRODH2, F11,
F2, CYP8B1, RBP5, PAH, BAAT, ITIH2, F13B, MAT1A, CYP4A11, TMEM176A, SLC38A3, ARG1, SEC16B, VTN, SLCO1B1, FMO5, SLC5A9, MST1L, ADH1A, ITIH3, UGT2B7, C2, ASGR1, RP11-903H12.5, HSD17B6
